Set: neurotrophin
Species: Homo sapiens
Database: Harmonizome dataset GeneRIF Biological Term Annotations
Description: Interacting selectively and non-covalently with a neurotrophin receptor. (Gene Ontology, GO_0005165)
Set type: biological term
Association: gene-biological term associations from literature-supported statements describing functions of genes
Measurement: association by literature curation

Genes (29):
PDGFRB RIT2 SORT1 GDNF NTRK2 PA2G4 CADPS2 CNTFR KIDINS220 ZNF175 MIR200C UCHL1 NGFR NGF IGF1R NPY NTRK1 TRPV1 APP NTF4 SALL2 NTRK3 RAPGEF2 IGFBP2 BDNF
NGFG MAGEH1 NTF3 PRKACB
